Organism: Rattus norvegicus
Source: Alliance of Genome Resources disease annotations
Evidence codes: IEA electronic annotation; IEP expression pattern

Associated genes (3):
- Zfp365 (zinc finger protein 365): implicated via orthology, IEA based on ZNF365 (Hsa)
- Tlr4 (toll-like receptor 4): marker, IEP PMID:25046957
- Tlr2 (toll-like receptor 2): marker, IEP PMID:25046957

Disease: uric acid nephrolithiasis
A nephrolithiasis that is characterized by stones composed predominantly uric acid.
Identifier: DOID:580
Synonyms: acute urate nephropathy; urate nephropathy; uric acid nephropathy; uric acid urolithiasis
Parent terms: is a nephrolithiasis
